Organism: Homo sapiens
Source: ChEA3 tissue library, pancreas
Content: genes co-expressed with the factor in samples of this tissue

Co-expressed genes (300):
C1orf167, AIRE, FRMD1, MSANTD1, FAM186A, SIGLEC11, LPO, SLC4A5, PLA2G4D, PRDM14, RD3, RP11-24M17.5, CCDC27, RP11-69H7.2, ACOXL, GUCY2D, RP11-529A4.7, FER1L5, RP11-74M13.4, FABP2, SHISAL2A, C1QTNF9, ADGRD2, SYNPO2L, RYR3,
ITPRID1, TTC16, PLEKHD1, ZNF19, BBS5, ISLR2, TSSC2, STMND1, DYNAP, CHRNB4, AGBL1, CNGB1, LINC02898, AQP7, ARL5C, RP11-111M22.2, MOV10L1, PRMT8, ZFR2, MYO15A, MCCD1, WBP2P1, CLEC18A, GRM6, TMC2,
IGKV1D-17, ITGAD, TCTN1, CCL16, OR7D2, EFCAB12, LPAL2, TAF1L, CPLX4, HTRA4, SSUH2, IQCF1, RILPL2, HAMP, GTF2IP13, SNTN, FYB2, KIR3DX1, CFAP74, CYP4F8, ST8SIA5, PABIR3, UMODL1, DUX4L19, RPL3L,
XKR5, ABCD1P5, SLC6A11, HERC2P4, DUX4L26, CLEC18C, TRIM73, USP26, AMER2, CTCFL, MOCS3, RNFT2, RGR, C12orf60, ACSM2A, DUX4L17, SMCO3, ANKLE1, AMDHD1, KCNE1, GTF2IP7, DUX4L16, PPP1R26P5, FAM90A24, CACNB4,
ZNF200, USP17L9P, PROX2, C15orf40, LRRC37A11P, SLC24A4, FAM90A10, GRAMD4P1, RP5-1063M23.3, LRRTM4, RP11-358N4.3, SUCLG2P4, MS4A4E, RP11-551L14.4, PPP1R26P3, SSX13P, RP11-56P9.10, CLXN, C4BPB, SLC1A6, PRDM7, KRT3, ARL17A, GOSR1, DUX4L18,
METTL21A, KCNG4, DNAAF4, ALK, SPMIP8, KIF6, CYP46A1, ABCG5, FBXO24, ANHX, FAM47E, SPEF2, CHRNA7, NPAP1P2, CYP4A11, FAM90A12, HYDIN, LTO1, SFXN2, KCNT1, AC008132.13, RP11-192H23.4, SPPL2C, PRORY, NXNL2,
CA5A, DUX4, OR51E2, EIF4E1B, DUXAP7, CYP1A2, MOBP, RP11-546B8.6, REXO1L2P, GOLGA2P9, KNCN, C16orf82, SLC22A25, RP11-740N7.4, PRAMEF19, LILRB5, WDR93, KLHL33, KCNV1, ACOT11, SRP72P2, SLC38A9, SIRPB1, CICP19, ABHD17AP7,
CTD-3088G3.8, SLC2A5, RPS6KA5, SLC22A20P, GOLGA2P11, AC009963.3, CCDC38, CFAP69, RP5-1000K24.2, RP11-159F24.2, RP11-223J15.2, HYKK, RP11-574M7.1, GPR31, SPATA31C1, MED9, BEST2, SAPCD2P4, EPS15P1, DRD5P2, KIAA2012, GLIPR1L2, RP11-307A17.2, SLC22A2, DUX4L46,
FRMPD2, MTO1, ADH4, AC009299.4, LGSN, CFAP92, POTEH, ACTL7B, CRYBB2P1, GOLGA8DP, FAM90A23, GADL1, RP11-10O17.1, POTEB3, C16orf89, ACBD7, AC005034.2, CPN2, GVQW1, ZNF675, STPG1, BCRP2, CES3, ADRA1A, RP11-822E23.5,
OLA1P3, RP11-775L16.1, TTC34, CLLU1, FAM182B, AC079753.4, POM121L12, PATE4, RBFOX3, ZBTB8B, RIMBP3, MTCO1P1, ALOX12P2, NTRK3, TPH2, WFDC1, RP11-1023L17.2, SPDYE15, DNM1P46, DNM1P51, RP11-805L22.2, RPS6KL1, KLK2, SCIN, OR11A1,
IGHV3-75, SIAH1, CAPS2, TCF23, TBC1D29P, CDH8, NPHP1, KCNC2, POTEC, NPAP1P3, SLC14A2, SUGT1P2, RP11-583F24.4, ADGB, MGAT4C, DNAH3, CCDC30, CSPG4P12, SPATA31A7, KLF8, ASPA, GSTO2, TPCN2, PRSS40A, MRPS5,
OTOG, LELP1, TRPV3, PATE2, INO80C, STRC, CATSPERG, NOS2P3, KRT42P, WNT9B, CHP2, CT476828.20, STAC2, CDC20B, DRC8, SLC24A2, DNM1P34, TTLL9, LINC00680, SMG1P7, ZIC4, PGBD2, RP11-726G1.1, ARHGAP28, ADAMTS7P1

Transcription factor: RAX2 (retina and anterior neural fold homeobox 2)
